Organism: Rattus norvegicus
Source: Rat Genome Database disease ontology annotations
Evidence codes: ISO sequence orthology

Genes annotated directly (1):
- Mfn2 (mitofusin 2): ISO from OMIM; ISO from ClinVar PMID:16043786

Disease: Charcot-Marie-Tooth Disease Type 6A
Identifier: DOID:9007697
Synonyms: Charcot-Marie-Tooth disease 6A; CMT6A; hereditary motor and sensory neuropathy, type VIA; hereditary motor and sensory neuropathy, type VIA, with optic atrophy; HMSN6A; HMSN VIA
Parent terms: is a Charcot-Marie-Tooth disease type 6
